# Haptocorrin deficiency

Organism: Homo sapiens
Source: Orphanet rare diseases and associated genes

A rare, genetic, benign disorder of cobalamin transport, due to variable degrees of transcobalamin I deficiency, characterized by mildly low to almost undetectable plasma transcobalamin I levels and slighly low to absent serum cobalamin levels. Normal methylmalonic acid and homocysteine serum values and absence of megaloblastic anemia are reported. No specific clinical manifestations are associated and patients are typically asymptomatic.

Associated genes (1):
- TCN1 (transcobalamin 1): disease-causing germline mutation(s), PMID:19686235

Identifier: ORPHA:2967
Parent terms: is a Disorder of cobalamin metabolism and transport
